oocyte microtubule cytoskeleton polarization (GO:0008103)
Drosophila melanogaster, FlyEnrichr library GO Biological Process GeneRIF Predicted zscore

Set type: genes predicted for the term from their co-expression with genes already linked to it

Genes (71):
- Acf (ATP-dependent chromatin assembly factor large subunit)
- asp (abnormal spindle)
- bin3 (bicoid-interacting protein 3)
- Blm (Bloom syndrome helicase)
- Brca2 (BRCA2, DNA repair associated)
- Capr (Caprin)
- Cenp-C (Centromeric protein-C)
- Chd1 (Chromodomain-helicase-DNA-binding protein 1)
- CycA (Cyclin A)
- CycD (Cyclin D)
- Dcr-1 (Dicer-1)
- del (deadlock)
- dom (domino)
- dx (deltex)
- E(bx) (Enhancer of bithorax)
- eIF4G1 (eukaryotic translation initiation factor 4G1)
- elg1 (enhanced level of genomic instability 1)
- Etl1 (Etl1)
- fs(1)N (female sterile (1) Nasrat)
- Fs(2)Ket (Female sterile (2) Ketel)
- G9a (G9a)
- Girdin (girdin)
- Grip84 (Gamma-tubulin ring protein 84)
- gwl (greatwall)
- hang (hangover)
- Hira (hira)
- hop (hopscotch)
- Hsf (Heat shock factor)
- jumu (jumeau)
- Mi-2 (Mi-2)
- msk (moleskin)
- msl-1 (male-specific lethal 1)
- mu2 (mutator 2)
- mus101 (mutagen-sensitive 101)
- Nbr (Nibbler)
- nito (spenito)
- NSD (Nuclear receptor binding SET domain protein)
- Nup153 (Nucleoporin 153kD)
- Nup154 (Nucleoporin 154kD)
- Nup358 (Nucleoporin 358kD)
- ovo (ovo)
- Pcl (Polycomblike)
- pds5 (precocious dissociation of sisters 5)
- PolD1 (DNA polymerase delta subunit 1)
- PolG1 (DNA polymerase gamma subunit 1)
- PolH (DNA polymerase eta)
- POSH (Plenty of SH3s)
- Ptp69D (Protein tyrosine phosphatase 69D)
- Ranbp21 (Ranbp21)
- raptor (raptor)
- Rbf (Retinoblastoma-family protein)
- RecQ5 (RecQ5 helicase)
- rictor (rapamycin-insensitive companion of Tor)
- rig (rigor mortis)
- Rme-8 (Receptor mediated endocytosis 8)
- rno (rhinoceros)
- rod (rough deal)
- Rok (Rho kinase)
- Sas-4 (Spindle assembly abnormal 4)
- Scm (Sex comb on midleg)
- sl (small wing)
- slpr (slipper)
- SoYb (Sister of Yb)
- spd-2 (spindle defective 2)
- spn-E (spindle E)
- srl (spargel)
- ssp2 (short spindle 2)
- Sym (Symplekin)
- Tao (Tao)
- woc (without children)
- yem (yemanuclein)
